Organism: Homo sapiens
Source: Gene Ontology annotations
Aspect: biological process
Evidence codes: IEA electronic annotation; IMP mutant phenotype; NAS non-traceable author statement

Genes annotated directly (2):
- PDGFRA (platelet derived growth factor receptor alpha): involved in, NAS PMID:11297552; IMP PMID:2554309; IEA
- PDGFA (platelet derived growth factor subunit A): involved in, NAS PMID:11297552; NAS PMID:7679113

Complexes and other annotated entities (2):
- Platelet-derived growth factor AA complex: involved in, NAS PMID:7679113
- PDGF receptor alpha - PDGF-AA complex: involved in, NAS PMID:11297552

GO term: platelet-derived growth factor receptor-alpha signaling pathway
The series of molecular signals initiated a ligand binding to an alpha-type platelet-derived growth factor receptor (PDGFalpha) on the surface of a target cell, and ending with the regulation of a downstream cellular process, e.g. transcription.
Identifier: GO:0035790
Synonyms: alphaPDGF receptor signaling pathway; PDGF receptor-alpha signaling pathway; platelet-derived growth factor receptor-alpha signalling pathway
Parent terms: is a platelet-derived growth factor receptor signaling pathway
